GO term: acetolactate synthase activity
Species: Pseudomonas aeruginosa PAO1
Database: Gene Ontology annotations
Description: Catalysis of the reaction: H+ + 2 pyruvate = (2S)-2-acetolactate + CO2. Can also convert 2-oxobutanoate and pyruvate to (S)-2-ethyl-2-hydroxy-3-oxobutanoate.
Identifier: GO:0003984
Parent terms: is a transketolase or transaldolase activity
Aspect: molecular function
Evidence codes: IBA biological aspect of ancestor; IEA electronic annotation

Genes annotated directly (2):
- ilvH (acetolactate synthase small subunit): enables, IEA; IBA
- ilvI (acetolactate synthase 3 catalytic subunit): enables, IEA; IBA

Genes annotated directly: enables, IBA (6):
aruI mdlC PA1417 PA2035 PA3506 PA4180
